# MXRA8

Organism: Homo sapiens
Source: miEAA, miRTarBase mature

microRNAs (16):
hsa-miR-6761-5p hsa-miR-3688-5p hsa-miR-1295b-5p hsa-miR-5685 hsa-miR-4693-3p hsa-miR-196a-3p hsa-miR-6814-5p hsa-miR-335-5p hsa-miR-6830-5p hsa-miR-6768-5p hsa-miR-1912-3p hsa-miR-1972 hsa-miR-4690-3p hsa-miR-3157-5p hsa-miR-4717-5p hsa-miR-6759-3p
